Relations of Homo sapiens PSMA8 in curated interaction databases, through Pathway Commons

PSMA8 interacts with C14orf39 (BioGRID) [PMID 31437213]; CCNF (BioGRID) [PMID 33729478]; CDK1 (BioGRID) [PMID 31437213]; CFTR (IntAct/BioGRID) [PMID 26618866]; DDX24 (BioGRID) [PMID 35864588]; DESI1 (BioGRID) [PMID 29666234]; H2BC9 (IntAct/BioGRID) [PMID 30021884]; HEXIM1 (BioGRID) [PMID 29845934]; LARP7 (BioGRID) [PMID 29845934]; MCM2 (BioGRID) [PMID 25963833]; MDM2 (BioGRID) [PMID 22659184]; METTL14 (BioGRID) [PMID 36597993]; NHSL2 (BioGRID) [PMID 33961781]; NR2C2 (BioGRID) [PMID 30463901]; PLEKHA4 (BioGRID) [PMID 31091453]; POLR3GL (BioGRID) [PMID 33961781]; PRKN (BioGRID) [PMID 35256949]; PSMA1 (BioGRID) [PMID 22939629, 26344197, 33961781]; PSMA2 (BioGRID) [PMID 22939629, 26344197, 33961781]; PSMA3 (BioGRID) [PMID 22939629, 26344197]; PSMA4 (BioGRID) [PMID 22939629, 26344197]; PSMA5 (BioGRID) [PMID 22939629, 26344197, 33961781]; PSMA6 (BioGRID) [PMID 22939629, 26344197]; PSMA7 (BioGRID) [PMID 22939629, 33961781]; PSMB1 (IntAct/BioGRID) [PMID 22939629, 26344197, 28514442, 33961781].
PSMA8 interacts with PSMB2 (BioGRID) [PMID 22939629, 26344197, 33961781]; PSMB3 (IntAct/BioGRID) [PMID 22939629, 26344197, 28514442, 33961781]; PSMB4 (IntAct/BioGRID) [PMID 22939629, 26186194, 26344197, 28514442, 33961781]; PSMB5 (BioGRID) [PMID 22939629, 26344197]; PSMB6 (BioGRID) [PMID 17948026, 22939629, 26344197]; PSMB7 (IntAct/BioGRID) [PMID 17948026, 22939629, 26186194, 26344197, 28514442, 33961781]; PSMB8 (BioGRID) [PMID 22939629]; PSMB9 (IntAct/BioGRID) [PMID 26186194, 28514442, 33961781]; PSMC1 (BioGRID) [PMID 22939629, 26344197]; PSMC2 (BioGRID) [PMID 22939629, 26344197]; PSMC3 (BioGRID) [PMID 22939629, 26344197]; PSMC4 (BioGRID) [PMID 22939629, 26344197]; PSMC5 (BioGRID) [PMID 22939629, 26344197]; PSMC6 (BioGRID) [PMID 22939629]; PSMD1 (BioGRID) [PMID 26344197]; PSMD13 (BioGRID) [PMID 22939629]; PSMD14 (BioGRID) [PMID 22939629]; PSMD2 (BioGRID) [PMID 22939629, 26344197]; PSMD3 (BioGRID) [PMID 22939629]; PSMD6 (BioGRID) [PMID 22939629]; PSMD7 (BioGRID) [PMID 22939629]; PSMD8 (BioGRID) [PMID 22939629]; PSME3 (BioGRID) [PMID 22939629, 29934401]; PSMG2 (BioGRID) [PMID 33961781]; PTCH1 (BioGRID) [PMID 26885983].
PSMA8 interacts with RAF1 (BioGRID) [PMID 36244648]; RBM39 (BioGRID) [PMID 28302793]; RECQL4 (BioGRID) [PMID 29229926]; SHC2 (BioGRID) [PMID 33961781]; SOX2 (BioGRID) [PMID 34732716]; SPHK1 (IntAct) [PMID 25216046]; SYCE3 (BioGRID) [PMID 31437213]; SYCP1 (BioGRID) [PMID 31437213]; SYCP3 (BioGRID) [PMID 31437213]; TRIM67 (BioGRID) [PMID 36215168]; TRIP13 (BioGRID) [PMID 31437213]; TSC22D2 (BioGRID) [PMID 27337956]; UBQLN4 (BioGRID) [PMID 29666234]; VIM (BioGRID) [PMID 22939629]; XBP1 (BioGRID) [PMID 19941857].